Organism: Homo sapiens
Source: Harmonizome
Statements describing functions of genes distilled from biomedical publications

vlbw: ABCA3, CD14, IL10, IL4R, IL6, TLR4
pkccpi17: RACK1, PPP1R14A
lowspin: CYP2C9, PTGIS
hxrcc2: RAD51, XRCC2
toin: CCK, PDCD1
park16: BST1, LRRK2, PARK16, RAB29, SLC41A1, SNCA
vegfr2dependent: DCN, GREM1, KDR, NRP1, VEGFA
cd27igdzap70: CD27, ZAP70
lysgluargargala: ARHGAP35, RND1, RND3
trim72mg53: CASQ1, DYSF, MYOM2
cox1pgi2ppardelta: PPARD, PTGS1
adh1c11: ADH1B, ADH1C, CYP2E1
atmp53p21: ATM, CDKN1A, TP53
receptorsalpha: CPT1B, ESR1, ESR2
sumoylationdeficient: MDM4, SUMO1
park15: ATP13A2, BST1, FBXO7
rab4rab11positive: AKAP10, RAB11A, RAB4A
cns9: IL10, IRF4, NFATC2
hepatectom: CXCL12, CXCR4
cd81claudin1: CD81, CLDN1, EGFR, EPHA2
mybbp1ap53: MYBBP1A, TP53
serpinb5: AKAP12, FBXO32, KHDRBS3, SERPINB5
  serpin peptidase inhibitor, clade B (ovalbumin), member 5.  (NCBI Entrez Gene Database, 5268)
pge2ep4pakt: AKT1, PTGER4, SNAI1
receptorntrinteracting: NGFR, PRKACB
nonsignaling: ACKR2, CCRL2, GHSR, KLRD1, RARRES2
rs6046a: F7, SELE
foxp3negative: FOXP3, TRA
erk12induced: MAPK1, MAPK3, PIK3CG
cooccur: DICER1, KCND3, NR3C1, SCN1A
kir31: KCNJ3, TLR4

Collection: GeneRIF Biological Term Annotations
